Organism: Homo sapiens
Source: KEA3, STRING.bind library
Content: physical partners from STRING

Interacting proteins (67):
BMP2, GDF2, SMURF2, PDZD2, ACVRL1, SMAD4, ACVR1B, ZFYVE16, SMAD3, SMAD9, SGK3, SMURF1, PPP1R15A, CASK, BMP7, SMAD7, PRMT1, IGDCC3, BMP6, AHSG, XIAP, LNX1, CER1, NIPA1, NOG,
CBLC, CBL, LIMK1, BMPR1A, SMAD1, CBLB, DLG5, BMPR1B, SMAD5, CAV1, BMP5, HJV, ACVR1, A1BG-AS1, BMP4, SOSTDC1, BAMBI, PATJ, CSNK2B, BMP10, TGFBR1, GRID2IP, RGMB, CHRD, RGMA,
BMP15, ENG, AMHR2, PPP1CA, FST, SMAD6, BIRC6, ACVR1C, SMAD2, DYNLT1, ATL1, LIMK2, GREM1, MAGI3, CHRDL1, FKBP1A, IRS4

Kinase: BMPR2 (bone morphogenetic protein receptor type 2)
